Organism: Mus musculus
Source: miEAA, miRPathDB GO Molecular function mature

microRNAs (21):
mmu-miR-152-3p, mmu-miR-135b-5p, mmu-miR-196b-5p, mmu-miR-148b-3p, mmu-miR-196a-5p, mmu-miR-328-3p, mmu-miR-486a-5p, mmu-miR-135a-5p, mmu-miR-615-5p, mmu-miR-1960, mmu-miR-148a-3p, mmu-miR-486b-5p, mmu-miR-151-5p, mmu-miR-3964, mmu-miR-673-3p, mmu-miR-1968-5p, mmu-miR-3058-5p, mmu-miR-335-5p, mmu-miR-3074-1-3p, mmu-miR-331-5p, mmu-miR-409-3p

microRNA set: protein-containing complex binding
